sprue
Homo sapiens, Harmonizome dataset GeneRIF Biological Term Annotations

A food allergy that is caused by a reaction located_in small intestine to gliadin, a prolamin (gluten protein) found in wheat, and similar proteins found in the crops of the tribe Triticeae. The disease is associated with HLA-DQ gene. It has_symptom abdominal pain, has_symptom constipation, has_symptom diarrhea, has_symptom nausea and vomiting, and has_symptom loss of appetite.. A malabsorption syndrome that is precipitated by the ingestion of GLUTEN-containing foods, such as wheat, rye, and barley. It is characterized by INFLAMMATION of the SMALL INTESTINE, loss of MICROVILLI structure, failed INTESTINAL ABSORPTION, and MALNUTRITION.|A food hypersensitivity that is caused by a reaction located_in small intestine to gliadin, a prolamin (gluten protein) found in wheat, and similar proteins found in the crops of the tribe Triticeae. The disease is associated with HLA-DQ gene. It has_symptom abdominal pain, has_symptom constipation, has_symptom diarrhea, has_symptom nausea and vomiting, and has_symptom loss of appetite.|A malabsorption syndrome that is precipitated by the ingestion of foods containing GLUTEN, such as wheat, rye, and barley. It is characterized by INFLAMMATION of the SMALL INTESTINE, loss of MICROVILLI structure, failed INTESTINAL ABSORPTION, and MALNUTRITION. (Experimental Factor Ontology, EFO_0001060)

Set type: biological term
Association: gene-biological term associations from literature-supported statements describing functions of genes
Measurement: association by literature curation

Genes (2):
- AOC1 (amine oxidase copper containing 1)
- HNMT (histamine N-methyltransferase)
